Organism: Canis lupus familiaris
Source: Gene Ontology annotations
Aspect: biological process
Evidence codes: IBA biological aspect of ancestor; IEA electronic annotation

Genes annotated directly (1):
- SCT (secretin): involved in, IBA; IEA

GO term: positive regulation of somatostatin secretion
Any process that increases the rate, frequency, extent of the regulated release of somatostatin from secretory granules in the D cells of the pancreas.
Identifier: GO:0090274
Parent terms: is a regulation of somatostatin secretion; is a positive regulation of peptide hormone secretion
Regulates: positively regulates somatostatin secretion
